# normophosphatemic familial tumoral calcinosis

Organism: Rattus norvegicus
Source: Alliance of Genome Resources disease annotations
Evidence codes: IEA electronic annotation

A calcinosis that is characterized by massive periarticular, and seldom visceral, deposition of calcified tumors.

Associated genes (3):
- Samd9 (sterile alpha motif domain containing 9): implicated via orthology, IEA based on SAMD9 (Hsa)
- Samd9l2 (sterile alpha motif domain containing 9 like 2): implicated via orthology, IEA based on Samd9l (Mmu)
- Samd9l (sterile alpha motif domain containing 9 like): implicated via orthology, IEA based on Samd9l (Mmu)

Identifier: DOID:0080170
Synonyms: NFTC; tumoral calcinosis with normophosphatemia
Parent terms: is a calcinosis
